negative regulation of core promoter binding (GO:1904797)
Mus musculus, miEAA, GO Annotations indirect mature

microRNAs (12):
- mmu-miR-181a-5p
- mmu-miR-206-3p
- mmu-miR-340-5p
- mmu-miR-344d-3p
- mmu-miR-344e-3p
- mmu-miR-362-5p
- mmu-miR-410-3p
- mmu-miR-466f-3p
- mmu-miR-466l-3p
- mmu-miR-467f
- mmu-miR-669f-3p
- mmu-miR-9-5p
